# PMC3698521-supp Jem.20120812 JEM 20120812 sm.pdf-27-ZNF655 ZNF655

Organism: Homo sapiens
Source: Enrichr library Rummagene transcription factors
Set type: gene sets mined from supplementary tables of open-access papers
Resource: https://rummagene.com/

Genes (36):
- AGPAT5 (1-acylglycerol-3-phosphate O-acyltransferase 5)
- C8orf44-SGK3 (C8orf44-SGK3 readthrough)
- CAVIN1 (caveolae associated protein 1)
- CYTH2 (cytohesin 2)
- DCTN6 (dynactin subunit 6)
- DDX1 (DEAD-box helicase 1)
- ENPP1 (ectonucleotide pyrophosphatase/phosphodiesterase 1)
- FASN (fatty acid synthase)
- GLMP (glycosylated lysosomal membrane protein)
- GSTM1 (glutathione S-transferase mu 1)
- GSTM5 (glutathione S-transferase mu 5)
- HPS3 (HPS3 biogenesis of lysosomal organelles complex 2 subunit 1)
- HYOU1 (hypoxia up-regulated 1)
- KBTBD4 (kelch repeat and BTB domain containing 4)
- KCNJ5 (potassium inwardly rectifying channel subfamily J member 5)
- KDM2A (lysine demethylase 2A)
- KLHL12 (kelch like family member 12)
- LARP1B (La ribonucleoprotein 1B)
- LDLRAP1 (low density lipoprotein receptor adaptor protein 1)
- NPLOC4 (NPL4 homolog, ubiquitin recognition factor)
- NR2F6 (nuclear receptor subfamily 2 group F member 6)
- PAICS (phosphoribosylaminoimidazole carboxylase and phosphoribosylaminoimidazolesuccinocarboxamide synthase)
- PICK1 (protein interacting with PRKCA 1)
- PIGW (phosphatidylinositol glycan anchor biosynthesis class W)
- POLQ (DNA polymerase theta)
- PPIC (peptidylprolyl isomerase C)
- RRM2B (ribonucleotide reductase regulatory TP53 inducible subunit M2B)
- SELENBP1 (selenium binding protein 1)
- SGK3 (serum/glucocorticoid regulated kinase family member 3)
- SLC11A2 (solute carrier family 11 member 2)
- SLC16A9 (solute carrier family 16 member 9)
- SLC22A5 (solute carrier family 22 member 5)
- SLC46A3 (solute carrier family 46 member 3)
- SPOP (speckle type BTB/POZ protein)
- TMEM9B (TMEM9 domain family member B)
- TNNC1 (troponin C1, slow skeletal and cardiac type)

Study: PMC3698521
